# ETS1 (ETS proto-oncogene 1, transcription factor)

Organism: Homo sapiens
Source: ChEA3 tissue library, lymphatic
Content: genes co-expressed with the factor in samples of this tissue

Co-expressed genes (300):
MSL2, WIPF1, IKZF1, EPB41, CNOT6L, KDM2A, RBM33, TATDN2, CD5, FAM78A, TRAPPC10, MLLT6, WDR82, SIDT1, CXCR4, PPP4R3A, OGT, KHNYN, STAT5A, FNBP4, ITPKB, STX16-NPEPL1, TRAV29DV5, PPP2R5C, EEIG1,
USP7, PHF12, IL10RA, ANKHD1, BTN3A1, HNRNPH1, PTPRC, LBH, CYTH1, PIK3R1, SPOCK2, SMCR8, TRAV10, BAZ2A, CEP120, ZBTB40, KANSL1, JADE2, RASA3, ZBTB14, ZBTB25, ACSS1, RNF44, SYNGAP1, ASXL1,
SMAP2, NLRP1, TRAV24, SNRNP200, BRD2, EDEM1, TRAF1, BICDL1, SF3B1, TRAV12-3, CCDC88C, TRIM66, PACS1, KDM3B, ZC3H12D, ELF1, RUNX3, CELF1, DCAF16, HNRNPUL1, RASGRP1, ATXN7, YTHDC1, CDKN1B, LY75,
ATP1A3, BICRAL, GPR155, FYN, RASAL3, GFI1, RINL, CD6, TRAV6, MECP2, TRAV3, FYB1, CREBZF, ZFP36L2, POLG, CTCF, ZC3H18, ARL4C, TRBV29-1, ERCC5, SCAF8, BTN3A3, ZNF101, SEMA4D, NR3C1,
UBXN7, ZNF740, TRAV19, IRAK4, HECA, PIP4K2A, SAFB2, VHL, ZBTB4, P2RY10, SEPTIN9, TENT5C, PDE7A, FNBP1, TRBV19, NIPA1, NDST2, KIF21B, CYFIP2, TRAV14DV4, TRAV27, ZBTB18, ZFC3H1, TRAV17, PRKCB,
CHST11, DIAPH1, MPHOSPH8, MTMR1, PRP4K, SEPTIN6, TRBV6-3, RP13-346H10.2, KLF13, SFI1, MSL3, LAX1, PIK3IP1, TNFSF8, PLEKHG2, CPSF7, MARCHF9, CSGALNACT2, SLAIN1, RAB11FIP4, PHF10, CLEC2D, ITK, DCAF17, QRICH1,
FAM107B, CASP8, ANKHD1-EIF4EBP3, NUP210, CARMIL2, PCNX2, SIK3, CCNT1, FCMR, TRAV36DV7, PIANP, CDK13, TRBV25-1, ACIN1, MAGEE1, OTULIN, HELB, RAPGEF1, NKTR, MTERF4, FCHSD1, PFKFB3, ATXN1L, ADORA2A, DDX17,
SLC35E2B, KDM2B, GLCCI1, INTS6L, TRBV2, PUM2, ARHGEF1, CXorf38, GMIP, HP1BP3, THAP12, TAF4, TRAV35, PITPNC1, VAV1, STAT5B, TRBV6-8, SYNRG, KCNA3, NIN, MAP3K14, AKNA, RP11-797H7.1, RHOH, TRAV23DV6,
RP4-816N1.8, TRAV12-1, TRAV39, ZNF655, SF1, GNA13, JAK1, TRBV7-9, POM121C, RP11-686D22.10, ZNF831, APBB1IP, GOLGA2P5, SMCHD1, GGA2, MEF2D, MBTD1, ABCC1, RP13-93L13.1, TRBV10-1, IKZF3, MEX3C, AC006449.1, AC006449.2, FBRS,
CD28, PASK, TRAV41, MARF1, UBP1, CHD2, YPEL1, TRBV6-1, FAM53B, HPS4, GSDMB, OGA, TRIM14, SECISBP2, DDX6, EPM2AIP1, FMNL1, CRYBG1, PCF11, TRBV5-1, RNF216, SBF1, SLC38A1, SMARCD1, TRAV38-1,
NFATC2, CD3E, PPP1R16B, GGA3, ZXDC, SFPQ, CD8A, MAP3K5, JMJD7-PLA2G4B, STK17A, TRAV20, TRAV25, UBASH3A, ASXL2, PDE3B, TRAV26-1, ZNF548, DDI2, PHC3, DOCK11, ICE1, ITPRIPL1, ENTPD4, SETD1B, AKAP17A,
PNMA3, CD3G, TRAV21, MAGOH2P, ATP2A3, PRPF38B, PABPC1P7, STK24, SETD1A, CREBBP, MBP, OBSCN, MYSM1, TRAV18, RAD21, HNRNPD, SMAD3, EMB, UBAP1L, CNTRL, SP1, KAT6A, TRBV12-3, ARID1A, POGZ
